oxoglutarate dehydrogenase deficiency
Homo sapiens, Alliance of Genome Resources disease annotations

An amino acid metabolic disorder that is characterized by infantile and pediatric onset basal ganglia-associated movement disorders, hypotonia, developmental delays, ataxia, and seizures and that has material basis in homozygous mutation in the oxoglutarate dehydrogenase gene (OGDH) on chromosome 7p13.

Identifier: DOID:0081326
Synonyms: 2-alpha-ketoglutarate dehydrogenase deficiency; 2-ketoglutarate dehydrogenase deficiency; alpha-ketoglutarate dehydrogenase deficiency; ALPHA-KGD DEFICIENCY; OGDHD; OGDH-RELATED DISORDER
Parent terms: is a autosomal recessive disease; is a amino acid metabolic disorder
Evidence codes: IAGP association of genotype and phenotype; IEA electronic annotation

Associated genes (2):
- OGDH (oxoglutarate dehydrogenase): implicated, IAGP | implicated via orthology, IEA based on Ogdh1 (Dme)
- OGDHL (oxoglutarate dehydrogenase L): implicated via orthology, IEA based on Ogdh1 (Dme)
